# Thin Myocardium Compact Layer MP:0004057

Organism: Mus musculus
Source: Enrichr library MGI Mammalian Phenotype Level 4 2024
Set type: genes associated with a phenotype
Resource: http://www.informatics.jax.org/

Genes (28):
- Adgrg6 (adhesion G protein-coupled receptor G6)
- Arid2 (AT-rich interaction domain 2)
- Arid3a (AT-rich interaction domain 3A)
- Atp11a (ATPase, class VI, type 11A)
- Brd2 (bromodomain containing 2)
- Calcrl (calcitonin receptor-like)
- Calr (calreticulin)
- Chd4 (chromodomain helicase DNA binding protein 4)
- Fes (Fes proto-oncogene, tyrosine kinase)
- Gja1 (gap junction protein, alpha 1)
- Grk2 (G protein-coupled receptor kinase 2)
- Hexim1 (hexamethylene bis-acetamide inducible 1)
- Hhex (hematopoietically expressed homeobox)
- Hopx (HOP homeobox)
- Jmjd6 (jumonji domain containing 6)
- Map3k7 (mitogen-activated protein kinase kinase kinase 7)
- Med1 (mediator complex subunit 1)
- Mycn (Mycn proto-oncogene, bHLH transcription factor)
- Myl2 (myosin, light polypeptide 2, regulatory, cardiac, slow)
- Ncoa6 (nuclear receptor coactivator 6)
- Nodal (nodal growth differentiation factor)
- Ptpn11 (protein tyrosine phosphatase, non-receptor type 11)
- Slc39a8 (solute carrier family 39 (metal ion transporter), member 8)
- Smarcd3 (SWI/SNF related BAF chromatin remodeling complex subunit D3)
- Sptan1 (spectrin alpha, non-erythrocytic 1)
- Ssr2 (signal sequence receptor, beta)
- Ywhae (tyrosine 3-monooxygenase/tryptophan 5-monooxygenase activation protein, epsilon polypeptide)
- Zfpm2 (zinc finger protein, multitype 2)
